# WAY-298668

Organism: Homo sapiens
Source: Probes & Drugs

Targets (16):
- ALDH1A1 (aldehyde dehydrogenase 1 family member A1): biochemical pActivity 5.4
- APAF1 (apoptotic peptidase activating factor 1): biochemical pActivity 4.75
- F2 (coagulation factor II, thrombin): biochemical pActivity 4.11
- FFP: biochemical pActivity 4.65
- HPGD (15-hydroxyprostaglandin dehydrogenase): biochemical pActivity 4.5
- HTT (huntingtin): biochemical pActivity 4.5
- KDM4E (lysine demethylase 4E): biochemical pActivity 4.55
- KMT2A (lysine methyltransferase 2A): biochemical pActivity 5.5
- MAPT (microtubule associated protein tau): biochemical pActivity 4.8
- MEN1 (menin 1): biochemical pActivity 5.5
- MITF (melanocyte inducing transcription factor): cellular pActivity 4.81
- PSMD14 (proteasome 26S subunit, non-ATPase 14): biochemical pActivity 4.66
- PTK2B (protein tyrosine kinase 2 beta): biochemical pActivity 5.23
- PTPN11 (protein tyrosine phosphatase non-receptor type 11): biochemical pActivity 4.7
- RORC (RAR related orphan receptor C): biochemical pActivity 5.95
- TGR: biochemical pActivity 4.3
